Organism: Xenopus tropicalis
Source: Gene Ontology annotations
Aspect: biological process
Evidence codes: IEA electronic annotation

Genes annotated directly (1):
- dysf (dysferlin): acts upstream of or within, IEA

GO term: monocyte activation involved in immune response
The change in morphology and behavior of a monocyte resulting from exposure to a cytokine, chemokine, cellular ligand, or soluble factor, leading to the initiation or perpetuation of an immune response.
Identifier: GO:0002280
Parent terms: is a myeloid cell activation involved in immune response; is a monocyte activation
